Organism: Caenorhabditis elegans
Source: Alliance of Genome Resources curated wild-type expression

Genes expressed here (2):
- egl-46 (Transcription factor egl-46): (Nematoda Life Stage, in situ reporter) PMID:23946438
- egl-13 (HMG box domain-containing protein;Transcription factor egl-13): (Nematoda Life Stage, in situ reporter) PMID:23946438

Structure: QR.ap nucleus
nucleus of pedigree QR.ap
Identifier: WBbt:0001656
Parent terms: is a continuant; is a nucleus; is a Nucleus; part of AQR
